# 3-HYDROXYFLAVONOL

Organism: Homo sapiens
Source: DGIdb

Targets (4):
- CYP2C19 (cytochrome P450 family 2 subfamily C member 19): DTC
- CYP2C9 (cytochrome P450 family 2 subfamily C member 9): DTC
- CYP3A4 (cytochrome P450 family 3 subfamily A member 4): DTC
- HPGD (15-hydroxyprostaglandin dehydrogenase): DTC
